Gene set: Vascular Lepotomeningeal Cell CL2000043
Species: Homo sapiens
Database: Enrichr library Azimuth Cell Types 2021
Set type: marker genes of a cell type
Resource: https://azimuth.hubmapconsortium.org/

Genes (12):
- SRPX2 (sushi repeat containing protein X-linked 2)
- FOXD1 (forkhead box D1)
- C7 (complement C7)
- MFAP4 (microfibril associated protein 4)
- EBF1 (EBF transcription factor 1)
- COL6A2 (collagen type VI alpha 2 chain)
- COLEC12 (collectin subfamily member 12)
- FMO2 (flavin containing dimethylaniline monoxygenase 2)
- FLVCR2 (FLVCR choline and putative heme transporter 2)
- COL1A2 (collagen type I alpha 2 chain)
- ITIH5 (inter-alpha-trypsin inhibitor heavy chain 5)
- TBX18 (T-box transcription factor 18)
